Organism: Mus musculus
Source: Enrichr library MGI Mammalian Phenotype 2017
Set type: genes associated with a phenotype

Genes (17):
- Ahsp (alpha hemoglobin stabilizing protein)
- Hspa1b (heat shock protein family A (Hsp70) member 1B)
- Wrn (Werner syndrome RecQ like helicase)
- Ercc1 (excision repair cross-complementing rodent repair deficiency, complementation group 1)
- Zfp36 (zinc finger protein 36)
- Prdx2 (peroxiredoxin 2)
- Clp1 (CLP1, cleavage and polyadenylation factor I subunit)
- Glrx (glutaredoxin)
- Rgn (regucalcin)
- Prdx1 (peroxiredoxin 1)
- Cth (cystathionine gamma lyase)
- Gpx1 (glutathione peroxidase 1)
- Pafah2 (platelet-activating factor acetylhydrolase 2)
- Gpx7 (glutathione peroxidase 7)
- REG1A
- Ung (uracil DNA glycosylase)
- Mtfr1 (mitochondrial fission regulator 1)

Gene set: MP:0008412 increased cellular sensitivity to oxidative stress
